# Ddit3

Organism: Mus musculus
Source: miEAA, TransmiR Transcription factors precursor

microRNAs (3):
mmu-mir-101c, mmu-mir-3473d, mmu-mir-708
